colon signet ring adenocarcinoma
Mus musculus, Alliance of Genome Resources disease annotations

Identifier: DOID:3033
Synonyms: colonic signet ring adenocarcinoma
Parent terms: is a colon adenocarcinoma; is a signet ring cell adenocarcinoma
Evidence codes: IEA electronic annotation

Associated genes (1):
- Runx1 (runt related transcription factor 1): marker via orthology, IEA based on RUNX1 (Hsa)
